late viral transcription
Rattus norvegicus, Gene Ontology annotations

The transcription of the final group of viral genes of the viral life cycle, following middle transcription, or where middle transcription doesn't occur, following early transcription. Involves the transcription of genes encoding structural proteins.

Identifier: GO:0019086
Parent terms: is a viral transcription
Aspect: biological process
Evidence codes: IEA electronic annotation; ISO sequence orthology

Genes annotated directly (3):
- Ccnt2 (cyclin T2): involved in, IEA; ISO
- Mon1b (MON1 vesicular trafficking associated B): involved in, ISO
- Usf1 (upstream transcription factor 1): involved in, ISO
